# ZNF444 (zinc finger protein 444)

Organism: Homo sapiens
Source: ChEA3 tissue library, upper GI
Content: genes co-expressed with the factor in samples of this tissue

Co-expressed genes (300):
MYO15B, RP11-1109M24.13, P2RX2, SLC25A4, RPSAP53, RGL3, KLF3P1, RP11-463J7.3, CNIH2, RPL12P24, SEMA3B, COP1P1, KCTD9P5, RP11-142L4.3, RPL23AP91, MYO5BP3, RP11-351E7.2, RPL3L, RP11-582E3.4, PLEKHA8P1, NOXRED1, KCNIP2, RBM15, PLEKHS1, ZNF784,
MTCO1P53, FAM86FP, HMGA1P3, MVB12B, CYP4F12, ZNF276, EMBP1, SGCA, SLC25A12, SUGCT, ASPHD2, GRIK5, LINC01347, RP11-777B9.4, ARL6IP4, FAM185A, MST1, CLBA1, GLYCTK, KAT8, RP11-16F15.2, KDM8, VPS51, TUBBP5, SPATA13,
RPS24P13, CHRNB2, TSPYL5, PTDSS2, SRRM2, RP11-330L19.1, ARSD, NAA60, EXOC3L4, ASAH2B, FAM182B, RHBDL2, NKAIN2, NUMA1, TRPV1, OLIG2, PLXNB1, PFKL, UNC5CL, AC243734.1, KNDC1, JUND, RPL12P35, POM121L9P, PCSK1N,
TNFRSF14, PPP2R5B, TRPT1, RAB37, LRRC66, AC009120.3, ASMT, KALRN, FUT2BP, ABCC8, PCDHA6, WDR24, NDRG3, CCDC154, FGF14, RGS11, IGHVII-28-2, EVI5, PPIAL4F, PELI3, LENG8, ADCY6, AC254952.1, ANKRD18DP, SARM1,
SEC14L4, AC013267.1, PLPPR5, TRAPPC4, C11orf52, JAKMIP3, ANKRD65, ABCC3, RALGAPA2, FBXO16, FFAR3, TK2, GREP1, RASGRF2, CCDC177, RP11-384K6.6, NETO1, WNK3, SCGB2A1, RP11-611L7.2, AC245100.1, CR392000.1, VIPR1, DRICH1, SETP6,
GCSH, LLGL2, SALL3, RP11-1212A22.1, ICA1, RP11-231C14.6, NUCB1, MATN1, CPN1, NRBP2, METTL25, ASPDH, PHGR1, HTR2A, SLC22A8, PMM1, GOLGA2, PTMAP3, EPN1, MYRF, AC092610.12, FOXJ1, OLFM3, AKT2, HLA-H,
HEXD, PNPLA7, RPS4XP17, HCG9P5, MUC5B, ZCWPW2, C1RL, VPS9D1, PP2D1, SLC26A8, EML2, POLR1H, SHANK3, CTD-3193K9.1, DND1P1, CPLX2, RAI2, PPIL2, KRT18P57, RFPL2, THTPA, CFTR, RPS15AP6, TSLP, KRT18P31,
NDUFA7, PRDM16, KDM4A, PKD1P1, RP11-555K12.2, CFAP161, ABCB8, COP1, PMCHL2, TMEM259, STON1-GTF2A1L, PIH1D1, C4orf17, SHC2, PCBP3, ZFHX2, CD19, SLC17A9, SCN3A, AC007325.2, PLCD4, PDIA2, MAPK8IP3, PEMT, GPX1P2,
ADHFE1, ANKRD34B, RAB40C, RIMBP2, RNF123, MROH1, ZNF285, PSD, NAT14, SYNJ2BP, SMAD6, WNT4, ANO7, KIF12, TRIM50, TMEM63A, SINHCAFP1, RP11-299L17.1, ABCC5, FBXL6, PLEKHA6, ZNF174, CHAD, SNAP25, CAPN5,
VTN, KLHDC4, CST8, ZNRF2P1, NOXA1, IFT43, IRF2BP2, MLXIPL, XYLT2, GFER, NPIPB15, SNRNP70, C3orf86P, DFFBP1, HS3ST4, UGT2A3, RP11-472I20.6, ENPEP, TJP3, RRN3P3, AC062022.1, NDUFAF8, CFC1, NISCH, RP11-130L8.3,
CHRM1, PTPRN, TRPM5, PBDC1, AL365181.1, CPEB3, SUSD2, RAB17, AGT, AC018463.4, CATSPERH, MYADM, RP11-288G3.3, RP11-157K17.5, GS1-541M1.2, RP11-293G6__B.8, PHB1P5, KIF13B, RSPH10B2, AC145141.1, PYY, EPS8L3, RPS3AP33, CROCC, PNOC,
PRR18, CALY, SLC26A1, RPL34P6, RPL35P5, ZFP92, PDLIM4, IKBKGP1, DGKD, KB-1396H2.2, ZZZ3, NFKBID, RP11-208G20.3, C11orf65, FER1L4, LYSMD1, AC009237.11, SH3GLB2, HEATR4, KCNH8, RP11-267J23.4, RP11-40A7.2, ACOT11, CARNS1, AP1G2
